ABarapaa
Caenorhabditis elegans, WormBase anatomy annotations

embryonic cell

Identifier: WBbt:0006515
Parent terms: is a embryonic cell

Genes expressed here (5):
- pha-4 (Defective pharyngeal development protein 4): WBPaper00040986; WBPaper00003134
- hlh-2 (Helix-loop-helix protein hlh-2): WBPaper00002826
- hcp-3 (Histone H3-like centromeric protein hcp-3): uncertain, WBPaper00005281
- elt-6 (Transcription factor elt-6): WBPaper00004833
- egl-18 (Putative transcription factor egl-18): WBPaper00004833

Genes expressed here: WBPaper00040986 (33):
- hlh-3 (Helix-loop-helix protein 3)
- hmg-1.2 (High mobility group protein 1.2)
- dpl-1 (Transcription factor dpl-1)
- ZK185.1 (C2H2-type domain-containing protein;Coiled-coil domain-containing protein 52)
- die-1 (C2H2-type domain-containing protein)
- ceh-6 (Homeobox protein ceh-6)
- ref-2 (Zinc finger transcription factor ref-2)
- mep-1 (MOG interacting and ectopic P-granules protein 1)
- moe-3 (CCCH-type zinc finger protein moe-3)
- sdz-38 (C2H2-type domain-containing protein)
- isw-1 (Chromatin-remodeling complex ATPase chain isw-1)
- sdc-2 (Sex determination and dosage compensation protein sdc-2)
- T22C8.3 (C2H2-type domain-containing protein)
- sdz-28 (BTB domain-containing protein)
- hsp-3 (Heat shock 70 kDa protein C)
- nfyb-1 (Nuclear transcription factor Y subunit nfyb-1)
- sma-9 (Transcription factor sma-9)
- cnd-1 (Neurogenic differentiation factor 1)
- lsy-27 (Zinc finger protein lsy-27)
- F16B12.6 (DUF7747 domain-containing protein)
- ceh-43 (Homeobox domain-containing protein;Homeobox protein ceh-43)
- egl-27 (Egg-laying defective protein 27;GATA-type domain-containing protein)
- eor-1 (C2H2-type domain-containing protein;Zinc finger protein)
- swsn-7 (ARID domain-containing protein;SWI/SNF chromatin remodeling complex subunit swsn-7)
- gadr-1 (pseudo)
- pes-1 (Forkhead box protein pes-1)
- B0310.2 (C2H2-type domain-containing protein;Putative zinc finger protein B0310.2)
- tbx-11 (Putative T-box protein 11)
- attf-2 (AT hook Transcription Factor family)
- mml-1 (BHLH domain-containing protein;Protein WBSCR14 homolog)
- aptf-4 (Transcription factor aptf-4)
- lin-13 (Zinc finger protein lin-13)
- glp-1 (glp-1/Notch intracellular domain)
